Set: MP:0005044 sepsis
Species: Mus musculus
Database: Enrichr library MGI Mammalian Phenotype 2017
Set type: genes associated with a phenotype

Genes (16):
- Bcr (BCR activator of RhoGEF and GTPase)
- Clcn3 (chloride channel, voltage-sensitive 3)
- SERPINB1
- Lcn2 (lipocalin 2)
- Cyba (cytochrome b-245, alpha polypeptide)
- Spi1 (Spi-1 proto-oncogene)
- Lgals3 (lectin, galactose binding, soluble 3)
- Muc5b (mucin 5, subtype B, tracheobronchial)
- Cfp (complement factor properdin)
- Cd36 (CD36 molecule)
- Ctsc (cathepsin C)
- Il1r1 (interleukin 1 receptor, type I)
- Il18 (interleukin 18)
- Mpo (myeloperoxidase)
- Smtn (smoothelin)
- Ffar2 (free fatty acid receptor 2)
